GO term: histamine metabolic process
Species: Macaca mulatta
Database: Gene Ontology annotations
Description: The chemical reactions and pathways involving histamine, a physiologically active amine, found in plant and animal tissue and released from mast cells as part of an allergic reaction in humans.
Identifier: GO:0001692
Synonyms: histamine metabolism
Parent terms: is a biogenic amine metabolic process; is a imidazole-containing compound metabolic process
Child terms with annotated genes: histamine biosynthetic process (2); histamine catabolic process (1)
Aspect: biological process
Evidence codes: IEA electronic annotation

Genes annotated directly (1):
- LOC703857 (histamine N-methyltransferase-like): involved in, IEA

Further genes annotated to more specific terms (2):
- HDC (histidine decarboxylase)
- PRG3 (proteoglycan 3, pro eosinophil major basic protein 2)
